Transcription factor: REPIN1 (replication initiator 1)
Species: Homo sapiens
Database: ChEA3 tissue library, endocrine glands
Content: genes co-expressed with the factor in samples of this tissue

Co-expressed genes (300):
EIF4H, ZBTB7B, GOLPH3, SLC9A6, KLHDC10, ZNRF2P1, LMTK2, SMG5, NOP9, SPIRE1, SGPP1, DLST, PIP4K2C, TNPO2, ATXN1L, FAM199X, RPS6KA3, ZNF398, ZNF787, BMI1, LAMP2, ZNF142, POM121, MTPN, GLRB,
SNX12, RSPH4A, ABHD8, SLC12A7, CEP170B, OCRL, SLC49A4, CHIC1, TMEM248, ZNF282, CTDP1, SH2B2, PGAP6, SYNGR3, OXSR1, UPF1, BAZ1B, RP11-80H5.5, INTS1, UBE2H, MEF2D, NEK7, EEF2, CLUH, DOHH,
ZNF316, YES1, RRAGD, CSTF2T, ILRUN, ANKRD13B, ARL13B, PSAP, FAM168B, TRIP6, ZNF653, CEND1, PI4KA, ADAT3, PRRC2B, YWHAG, SLK, DMRTA1, LRRC59, ZNF155, MOAP1, GPD2, DLG5, SLC6A8, AFTPH,
TBC1D22B, VEZF1, ARL8A, GATA2, HNRNPK, TRIM62, MEX3D, GNG12, ADAM9, SLC35A2, RP11-12A20.4, PEPD, UBQLN1, SYNJ1, ATP11B, TWSG1, PCDHB12, UHMK1, AL365181.1, NUP62CL, RCOR1, PKN1, ZNF672, IQSEC2, TOR1B,
DAPK3, MID1IP1, XPO6, SOS2, RAD23B, PABPC4L, GBA1, MKRN2, SLC25A1P5, KDM5C, PI4K2A, ZNF768, WAC, TIFA, ZSWIM4, BCL2L13, ATG4D, ATF6, CERS2, BBS7, PANK3, ERF, CDIPT, NONO, TOM1,
UBE2Z, ANKIB1, CHD8, NCS1, SLC71A2, GATAD2A, SOCS4, ZNF219, PCDH10, TMEM198, PHF2, SLAIN2, MDFIC, CLTC, MCM7, ZFP28, TRIM9, GJC2, ZSCAN21, SMPD2, ZFYVE1, WWP2, DDX20, AAGAB, RAPGEF1,
HEXB, SUN1, PDCD6IP, MRTFA, PSEN1, YKT6, SLC39A14, ACSL4, FLII, SLC37A3, LRRC14, TRIM26, B3GLCT, CDH24, TMBIM6, RELB, U2AF2, CAMSAP2, CDC42, RAB5C, UBE3C, MMGT1, LRRC66, ZNF184, SET,
FBXO33, LAMP1, C1GALT1, DCAF15, NUMB, LRP10, STOX1, AGFG1, SHOX2, IL13RA1, FERMT2, ZBTB21, ARHGAP21, RXRA, CD164, MAGEC2, GPNMB, USP12, VOPP1, MAGEA12, SLC25A17, SLC41A2, GPR75, DDAH1, CCDC136,
TRMT61A, SV2A, CLIP2, LEMD3, CDK2, PAGE2, WNT16, BTBD1, RBFOX2, CSAG1, FAM120A, RP11-45M22.4, PIEZO1, RHEB, FZD6, TBX2, KCNG3, IL36RN, CPEB2, FRAT1, FHIP2A, AXIN1, ARHGAP39, OLFM2, SGCB,
CSNK1G2, RRN3, HABP4, MTMR3, HACD2, ABHD17A, PVR, TAF6, M6PR, CNTROB, MYO9B, PRPS2, CTB-16J4.1, SPAG1, STT3B, LZTR1, ZNF441, MAGEA1, RFX1, ZNF324, AP3M2, MED1, TIGD6, GORASP1, GMIP,
KPNA4, KLHL25, RP11-1070B7.2, ZNF473, MAPKAPK2, CBFB, DERL1, KRABD3, RABGEF1, IP6K1, FLOT1, ZBTB6, MFAP3, PTGS2, FGD1, CD2AP, BICD2, TBL3, PRKRIP1, MKLN1, RFK, ADGRG6, CYCS, ZNF146, SERPINB2,
ZNF700, ACVR1B, SLC35B2, PDP1, AC004980.10, POLDIP3, CHD3, ELL, KLF10, ITGAV, HCN3, RP11-330M2.4, TET1P1, ZNF887P, ZBTB33, GNA13, PLXNA1, TMEM183A, FBXW5, OR7E7P, ULBP3, EAF1, ANKRD27, NUFIP2, LBP
